Nonrheumatic tricuspid valve disorders
Homo sapiens, Enrichr library PheWeb 2019

Set type: genes mapped to variants associated with a trait
Resource: http://pheweb.sph.umich.edu/

Genes (16):
- CLMB (calcimembrin)
- PCGF2 (polycomb group ring finger 2)
- ZNF43 (zinc finger protein 43)
- GCFC2 (GC-rich sequence DNA-binding factor 2)
- RNF144A (ring finger protein 144A)
- MAGI2 (membrane associated guanylate kinase, WW and PDZ domain containing 2)
- CENPF (centromere protein F)
- TP63 (tumor protein p63)
- KAZN (kazrin, periplakin interacting protein)
- SUMF1 (sulfatase modifying factor 1)
- EPHA4 (EPH receptor A4)
- ADGRL3 (adhesion G protein-coupled receptor L3)
- PTPN14 (protein tyrosine phosphatase non-receptor type 14)
- OSBPL1A (oxysterol binding protein like 1A)
- AC142381.1
- RASSF8 (Ras association domain family member 8)
